# epithelial structure maintenance (GO:0010669)

Organism: Homo sapiens
Source: miEAA, GO Annotations indirect mature

microRNAs (47):
hsa-miR-335-5p, hsa-miR-124-3p, hsa-miR-4732-5p, hsa-miR-1304-3p, hsa-miR-4729, hsa-miR-4726-3p, hsa-miR-548am-3p, hsa-miR-548f-3p, hsa-miR-548aj-3p, hsa-miR-1915-3p, hsa-miR-664b-3p, hsa-let-7e-5p, hsa-miR-6840-3p, hsa-miR-26b-5p, hsa-miR-548ah-3p, hsa-miR-3674, hsa-miR-548ar-3p, hsa-miR-4478, hsa-miR-203b-3p, hsa-miR-4307, hsa-miR-6832-5p, hsa-miR-769-5p, hsa-miR-5696, hsa-miR-579-3p, hsa-miR-19b-3p,
hsa-miR-7977, hsa-miR-483-5p, hsa-miR-548a-3p, hsa-miR-548ae-3p, hsa-miR-27b-3p, hsa-miR-548x-3p, hsa-miR-664a-3p, hsa-miR-548e-3p, hsa-miR-7158-3p, hsa-miR-3929, hsa-miR-548az-3p, hsa-miR-1303, hsa-miR-296-3p, hsa-miR-6764-5p, hsa-miR-148b-3p, hsa-miR-548aq-3p, hsa-miR-375-3p, hsa-miR-1264, hsa-miR-548j-3p, hsa-miR-4635, hsa-miR-342-3p, hsa-miR-4330
